Organism: Homo sapiens
Source: Harmonizome dataset CCLE Cell Line Gene Mutation Profiles
Set type: cell line
Association: gene-cell line associations by mutation of gene in cell line
Measurement: gene mutation by hybrid capture sequencing

Genes (87):
AAK1, ADAM18, ADAM28, ADGRG4, AKAP12, BCL6, BMP2K, BMP4, BRAF, CACNB2, CD160, CD79A, CDK11B, CDKL5, CEP43, CLTCL1, COQ8A, CREB3L2, CTBP2, CXCL12, DGKB, E2F1, EDN1, ELN, EPHA6,
FLI1, FLNC, GRIA3, GUCY2C, HDAC6, HGF, HIF1A, HOXD10, ILK, ITPR2, KAT6B, KLK7, LMNB1, LRP1B, MAF, MAML2, MAML3, MAP3K10, MAP3K14, MAP3K4, MAP3K5, MECOM, MLH1, MUSK, MYLK4,
NCAM1, NCOA3, NFIA, NLRP1, NPR1, NR1H2, NUMA1, PARP1, PAX3, PDE4DIP, PGR, PIK3C2G, PIK3CD, PRDM16, PRKAR1A, PRKCB, PRKDC, RECQL4, RHOH, RIPK1, RPS6KL1, SACS, SIK2, SPEN, STK17B,
TAF1L, TFRC, TGFBR2, TLK1, TMEM123, TNRC6B, TP53, TP73, TRIM33, TTBK2, TTN, UNC13C

Gene set: COLO741
disease: carcinoma, colon (Cell Line Ontology, CLO_0002558)
